GO term: LUBAC complex
Species: Mus musculus
Database: Gene Ontology annotations
Description: A ubiquitin ligase complex that catalyzes linear head-to-tail polyubiquitin conjugation on its targets. In human the complex consists of RBCK1, RNF31 and SHARPIN, and has an MW of approximately 600 kDa, suggesting a heteromultimeric assembly of its subunits. LUBAC stands for Linear Ubiquitin Chain Assembly Complex.
Identifier: GO:0071797
Parent terms: is a ubiquitin ligase complex
Aspect: cellular component
Evidence codes: IBA biological aspect of ancestor; IDA direct assay; IEA electronic annotation; ISO sequence orthology; ISS sequence or structural similarity

Genes annotated directly (4):
- Rnf31 (ring finger protein 31): part of, IDA PMID:19136968; IEA; ISS; ISO
- Otulin (OTU deubiquitinase with linear linkage specificity): colocalizes with, IDA PMID:23708998
- Sharpin (SHANK-associated RH domain interacting protein): part of, IDA PMID:34755089; ISS; IBA; IEA; 1 more
- Rbck1 (RanBP-type and C3HC4-type zinc finger containing 1): part of, IDA PMID:19136968; ISS; IBA; IEA; 1 more
